vitamin D-dependent rickets, type 3
Homo sapiens, GenCC gene-disease validity submissions

Identifier: MONDO:0033640

Genes (1):
- CYP3A4 (cytochrome P450 family 3 subfamily A member 4): limited (autosomal dominant, Ambry Genetics); limited (unknown, Labcorp Genetics (formerly Invitae)) PMID:29461981
